Gene list: RERF-LC-Ad1
Species: Homo sapiens
Database: Enrichr library DepMap CRISPR GeneDependency CellLines 2023
Set type: genes whose CRISPR knockout reduces the fitness of a cancer cell line
Resource: https://depmap.org/

Genes (206):
PPY, ANAPC13, CNN2, PBX2, DNAI7, TOX4, TADA2A, CSDE1, SUZ12, USP18, ABHD17A, STXBP3, FDX1, C18ORF21, ASS1, RSPH9, KMT2D, GPI, INTS10, THAP5, UFM1, YEATS2, GATAD2A, ATIC, OR4D9,
MIX23, SPATA31A7, IMPDH2, HSP90AB1, CAND1, CPAMD8, POLR3D, WDR26, EDC4, SOCS5, INS, TSEN34, RANBP1, CACNB3, UBE2H, OR4N2, RIPK3, PTBP1, SP2, ARPC2, PDCD5, ORC3, RASGRP2, STX4, CWC25,
VTI1B, NKX2-1, SINHCAF, PRUNE1, NRBF2, UFC1, SHLD2, UBE2S, TTC7A, APEX2, ACOT12, CTC1, SMURF2, POM121, NACA2, TPM4, MT1G, RABL2A, LSM14A, LENG1, KAT6A, TMEM230, FRG2C, H4C16, KLF5,
OR6C6, ZC3H3, NUTM2A, ADSS2, SLC22A25, SOS1, BMF, LRRC37A2, FADD, TLE3, ARID2, TNNT2, GOLGA8N, USP15, MED19, EPOP, POLR2M, TLN1, EAF1, MYO1H, GON4L, VPS4B, SLC25A5, PSMB11, NFE2L3,
RELA, OR5AU1, MARCHF9, AMBRA1, KRAS, DNAAF5, INTS15, PALB2, LEMD2, C1orf162, LRRC37B, BAP1, LGALS9B, ALG10B, ICE2, BRPF1, CDC25B, ALX3, CIT, FOSL1, CCDC144A, PRPF39, AQP7, GMNN, PFAS,
TMEM41B, TADA3, CRYGD, NUP58, YPEL1, KIF14, TBC1D28, SMS, PIGH, ZNF91, ADRM1, BRD7, INTS14, MED25, CCDC6, DHX35, UXS1, SLC4A7, PPP6C, UAP1, MEIOC, STAT5A, LTB4R, UBB, CTAGE9,
SPAG5, CS, TWF1, BRCA2, CEP55, SLC35G3, SEPHS2, SLC2A1, FIS1, THRAP3, OR4K1, PIK3CA, ALDOC, OR4C46, BMPR1A, SLC43A3, GJA3, HK2, RAB6A, SRRM2, TBL1XR1, DUXA, FPGS, NDE1, COG4,
AGAP9, SLC39A10, NFRKB, SLC7A1, TDG, CACYBP, TPRKB, E2F1, TMSB10, SLC7A5, FOXO3, MKRN1, UBA5, ATXN10, ADAM11, LST1, CTDNEP1, EPC1, TUBB4B, RFWD3, UFL1, CA5A, MPRIP, TEAD1, GART,
NSRP1, FLII, ZNRD2, EIF5B, BET1, BMAL1
